Organism: Rattus norvegicus
Source: miEAA, GO Annotations indirect mature

microRNAs (4):
- rno-miR-455-5p
- rno-miR-125a-3p
- rno-miR-125a-5p
- rno-miR-542-3p

microRNA set: regulation of phagocytosis (GO:0050764)
